# Urothelium cell, Bladder

Organism: Homo sapiens
Source: CellMarker 2.0
Tissue: Bladder
Condition: normal

Marker genes (1):
- UGP85: experiment (PMID 1307937)

Papers: Identification of an 85-100 kDa glycoprotein as a cell surface marker for an advanced stage of urothelial differentiation: association with the inter-plaque ('hinge') area. Epithelial cell biology 1992 (PMID 1307937)
